CRTAC1 (Homo sapiens): relations recorded in MSigDB transcription factor motif sets

CRTAC1 has its expression controlled by ALX1; ATF2; CBFA2T2; CBFA2T3; ESRRA; GTF3A; MTF1; NFIL3; NKX2-1; PAX4; RUNX1; SP1; STAT3; TFCP2; TRAF4; ZBTB14.